microRNA set: FRMD7
Species: Homo sapiens
Database: miEAA, miRTarBase mature

microRNAs (1):
- hsa-miR-1-3p
